Organism: Homo sapiens
Source: Probes & Drugs

Targets (20):
- ADORA3 (adenosine A3 receptor): biochemical pActivity 5.19
- ADRA2B (adrenoceptor alpha 2B): biochemical pActivity 4.92
- AGTR1 (angiotensin II receptor type 1): biochemical pActivity 4.64
- AR (androgen receptor): biochemical pActivity 4.85
- CACNA1C (calcium voltage-gated channel subunit alpha1 C): biochemical pActivity 4.92
- CHRM3 (cholinergic receptor muscarinic 3): biochemical pActivity 4.68
- CNR1 (cannabinoid receptor 1): biochemical pActivity 4.96; cellular pActivity 5.89
- DRD3 (dopamine receptor D3): biochemical pActivity 4.52
- ERG11: inhibitor
- KCNH2 (potassium voltage-gated channel subfamily H member 2): biochemical pActivity 5.84
- MC3R (melanocortin 3 receptor): biochemical pActivity 4.68
- MLNR (motilin receptor): biochemical pActivity 4.64
- NPY1R (neuropeptide Y receptor Y1): biochemical pActivity 4.52
- NR1I2 (nuclear receptor subfamily 1 group I member 2): biochemical pActivity 5.4
- OPRK1 (opioid receptor kappa 1): biochemical pActivity 5.6
- PDE4D (phosphodiesterase 4D): biochemical pActivity 4.75
- PGR (progesterone receptor): biochemical pActivity 4.6
- PTGS1 (prostaglandin-endoperoxide synthase 1): biochemical pActivity 4.52
- SLC6A2 (solute carrier family 6 member 2): biochemical pActivity 4.89
- SLC6A4 (solute carrier family 6 member 4): biochemical pActivity 5.0

Compound: FENTICONAZOLE
